microRNA set: NONHSAG037161
Species: Homo sapiens
Database: miEAA, NPInter mature

microRNAs (6):
hsa-miR-145-3p hsa-miR-296-3p hsa-miR-491-3p hsa-miR-5195-3p hsa-miR-708-3p hsa-miR-744-3p
